ZBED6 (zinc finger BED-type containing 6)
Homo sapiens, ChEA3 tissue library, lymphatic

Content: genes co-expressed with the factor in samples of this tissue

Co-expressed genes (300):
GDAP2, ZNF460, POMK, ZNF407, VCPIP1, NHLRC2, SHPRH, XIAP, FBXL4, RO60, ZNF451, RLIM, FRYL, SBNO1, REV3L, CPLANE1, ASCC3, INVS, BIRC6, BAG4, PRR14L, CDKL1, RELL1, CPSF2, MED13,
CDKAL1, KMT2C, KDM5A, TRPM7, ATAD2B, GPR180, POFUT3, ALG11, TRAPPC8, HELZ, CEP350, LATS1, BLTP1, ARID2, AQR, SUMF1, ZZZ3, ZNF649, CLOCK, ANKRD36, CYP20A1, RGPD8, CHP2, ZNF121, ZNF484,
CHD9, KIAA0825, KAT7, ADAMTSL3, SCAPER, EMSY, RNF168, ZNF281, TMEM106B, SPTLC2, CDC73, AC092881.1, AC008072.1, TRIP11, MKLN1, RP11-455G16.1, XRN1, PHF3, INO80D, GAPVD1, PIK3C3, MTRNR2L1, NPAT, MTR, HUWE1,
RIF1, CCDC7, PATE4, FER, COG6, RP11-176H8.1, ACAP2, SLC30A7, XPO4, AKAP9, ZNF805, CCDC90B, SMAD2, KRABD2, PDS5B, MMS22L, CLASP1, FAM228B, ERVFRD-1, PLEKHM3, PDE12, GIGYF2, AP5S1, LCLAT1, USP34,
KDM5B, NBAS, USP37, UBR1, ARPP19, VPS13B, ATE1, BAZ2B, MYO9A, BRWD1, HEATR5B, NCBP1, TOR1AIP2, IRAK1BP1, ZNF652, ALMS1, TMEM184C, ZNF236, ARFGEF1, ASH1L, ZNF124, SFT2D2, ASB7, MTRNR2L12, NRIP1,
AVL9, FRS2, RAD54L2, ZDBF2, MARCKSL1P2, RAB11FIP1P1, DHX8, ENTPD7, HERC1, ZBTB34, ST7L, ZNF468, RASEF, LIN7C, JMY, ZNF644, PRKDC, TRAF6, PHIP, SLC39A9, CHM, ENOX2, KLHL24, RAD51B, NIPBL,
ZNF426, METTL25, USP9X, TMEM67, DDI2, ANKRD36C, ACOT11, RP11-449H3.3, TBC1D32, CCDC169, TECRL, RP11-254B13.4, PTBP3, PCDHA4, TPK1, GADL1, RSF1, TET2, ANKRD36B, FNDC3A, ZNF292, SLC35F5, AHR, OLA1P3, FBXO42,
RICTOR, MACF1, ZNF654, DPY19L1P1, NF1, RAB11FIP1, FNIP1, NCOA2, AFG2A, ADAM17, CACUL1, SUCLG2P4, ARID4B, VPS13A, RPS26P21, DOCK7, MAML2, MGA, USP33, RP11-226E21.4, RP11-124L9.1, CEP97, MTRNR2L8, PGM5P2, EXOC2,
ZNF134, INPP5B, ZNF782, EXOC8, ZNF81, TRDMT1, SLC25A40, LIG3, DCUN1D1, RP11-333E13.4, PCDH9, ZBED4, KRT18P31, TOGARAM1, MRPS30, PCNX4, DNAJC16, MYNN, UGGT2, BCOR, UTRN, GPR22, EXOC4, RP11-454F8.2, RAPGEF6,
ERCC6L2, MON2, ZNF233, SSBP2, GCNT7, RBBP5, RP11-255H23.2, INPP4B, STX17, SLC35D4, LINC02898, HBS1L, DIP2B, ZNF615, CCDC186, CRYBG3, DDHD1, INTS6, NCOR1, ZFX, CCDC125, NSD1, WDFY2, PIK3R4, SCYL2,
KLHL28, AK9, ATF7IP, TYW5, ZNF518B, INIP, RP11-767L7.1, POU5F2, AKT3, BCAS3, CHD6, ZNF627, SCYL3, PPP6R3, FYTTD1, PHF20, DPH6, TBL1XR1, ZNF568, ERCC6, PTPN4, RP11-157K17.5, ZNF264, EEF1A1P3, ZNF71,
NBEAL1, GALR1, HBP1, FGF13, ABCB5, MSH3, ZNF217, RP11-9J18.1, SGMS1, VMA21, CDKL5, AC002543.2, ZNF792, TMEM33, ZYG11B, UBN2, PANK3, DUSP18, JMJD1C, CCDC30, HUS1, GARRE1, GNAI3, ASTE1, SULT1C5P
